Organism: Homo sapiens
Source: Human Reference Atlas ASCT+B tables
Organ: allen brain
References: Siletti, Kimberly et al. 2022. "Transcriptomic diversity of cell types across the adult human brain." bioRxiv. https://doi.org/10.1101/2022.10.12.511898; https://doi.org/10.1101/2022.10.12.511898

Gene markers (4):
- AC133680.1
- PVALB (parvalbumin)
- RP11-875G18.1
- SULF1 (sulfatase 1)

Cell type: MGE_263, allen brain
Located in: cerebral cortex
